# granulocyte-macrophage colony-stimulating factor signaling pathway

Organism: Rattus norvegicus
Source: Gene Ontology annotations
Aspect: biological process
Evidence codes: IBA biological aspect of ancestor; IEA electronic annotation; ISO sequence orthology

The series of molecular signals initiated by the binding of the cytokine granulocyte macrophage colony-stimulating factor (GM-CSF) to its receptor on the surface of a target cell, and ending with the regulation of a downstream cellular process, e.g. transcription. GM-CSF binds to a heterodimer receptor (CSF2R) consisting of an alpha ligand-binding subunit, and a common beta subunit that is shared with other cytokine receptors.

Genes annotated directly (4):
- Csf2 (colony stimulating factor 2): involved in, IEA; ISO
- Jak2 (Janus kinase 2): involved in, IEA; ISO
- Csf2ra (colony stimulating factor 2 receptor subunit alpha): involved in, ISO
- Csf2rb (colony stimulating factor 2 receptor subunit beta): involved in, IBA; IEA; ISO

Identifier: GO:0038157
Synonyms: CSF2 signaling pathway; GM-CSF receptor signaling pathway; GM-CSF signaling pathway; granulocyte-macrophage colony-stimulating factor receptor signaling pathway
Parent terms: is a cytokine-mediated signaling pathway
